microRNA set: NONHSAG029546
Species: Homo sapiens
Database: miEAA, NPInter mature

microRNAs (7):
- hsa-miR-200b-5p
- hsa-miR-200c-3p
- hsa-miR-218-1-3p
- hsa-miR-340-5p
- hsa-miR-410-3p
- hsa-miR-429
- hsa-miR-5590-3p
